symbiont-induced defense-related programmed cell death
Mus musculus, Gene Ontology annotations

Cell death resulting from activation of endogenous cellular processes after interaction with a symbiont (defined as the smaller of two, or more, organisms engaged in symbiosis, a close interaction encompassing mutualism through parasitism). This can be triggered by direct interaction with the organism, for example, contact with penetrating hyphae of a fungus; or an indirect interaction such as symbiont-secreted molecules.

Identifier: GO:0034050
Synonyms: host programmed cell death induced by symbiont; programmed cell death induced by symbiont
Parent terms: is a programmed cell death; is a defense response to symbiont
Aspect: biological process
Evidence codes: IDA direct assay

Genes annotated directly (1):
- Jak2 (Janus kinase 2): acts upstream of or within, IDA PMID:12426001
